# Teratocyte

Organism: Homo sapiens
Source: Enrichr library Jensen TISSUES
Set type: genes or proteins expressed in a tissue or cell type
Resource: http://tissues.jensenlab.org/

Genes (11):
- TCOF1 (treacle ribosome biogenesis factor 1)
- DEFA1B (defensin alpha 1B)
- PSPC1 (paraspeckle component 1)
- PLGLB1 (plasminogen like B1)
- RBM14 (RNA binding motif protein 14)
- DEFA3 (defensin alpha 3)
- DEFA1 (defensin alpha 1)
- OST4 (oligosaccharyltransferase complex subunit 4, non-catalytic)
- TXNDC9 (thioredoxin domain containing 9)
- YJU2B (YJU2 splicing factor homolog B)
- ANK2 (ankyrin 2)
